# MP_ABNORMAL_EMBRYO_LENGTH

Organism: Mus musculus
Source: MSigDB 2026.2.Mm, Mammalian Phenotype Ontology

any anomaly in the measure of an embryo of the head and trunk (head, thorax and abdomen) in the rostral-caudal direction

Members (6):
- Stxbp3 (syntaxin binding protein 3)
- Ctnnb1 (catenin beta 1)
- Sec24b (SEC24 homolog B, COPII coat complex component)
- Kras (Kras proto-oncogene, GTPase)
- Rpl24 (ribosomal protein L24)
- Afdn (afadin, adherens junction formation factor)

Exact source: MP:0015002
